GO term: nucleotide transmembrane transport
Species: Drosophila melanogaster
Database: Gene Ontology annotations
Description: The directed movement of nucleotide across a membrane.
Identifier: GO:1901679
Synonyms: nucleotide membrane transport
Parent terms: is a nucleotide transport; is a transmembrane transport
Child terms with annotated genes: FAD transmembrane transport (2); NAD transmembrane transport (2); mitochondrial ADP transmembrane transport (2); 3'-phospho-5'-adenylyl sulfate transmembrane transport (2); guanine nucleotide transmembrane transport (2); pyrimidine nucleotide import into mitochondrion (1); mitochondrial ATP transmembrane transport (2)
Aspect: biological process
Evidence codes: IEA electronic annotation

Genes annotated directly (2):
- CG8026 (uncharacterized protein): involved in, IEA
- PMP34 (Peroxisomal Membrane Protein 34): involved in, IEA

Further genes annotated to more specific terms (8):
- Ant2 (Adenine nucleotide translocase 2)
- CG7943 (uncharacterized protein)
- CNT2 (Concentrative nucleoside transporter 2)
- Papst2 (PAPS transporter 2)
- Rim2 (Replication in mitochondria 2)
- sesB (stress-sensitive B)
- sll (slalom)
- w (white)
